desensitization of G protein-coupled receptor signaling pathway
Xenopus tropicalis, Gene Ontology annotations

The process that stops, prevents, or reduces the frequency, rate or extent of G protein-coupled receptor signaling pathway after prolonged stimulation with an agonist of the pathway.

Identifier: GO:0002029
Synonyms: desensitisation of G-protein coupled receptor protein signalling pathway; desensitization of G-protein coupled receptor protein signaling pathway
Parent terms: is a negative adaptation of signaling pathway; is a negative regulation of G protein-coupled receptor signaling pathway
Child terms with annotated genes: G protein-coupled receptor internalization (4)
Aspect: biological process
Evidence codes: IBA biological aspect of ancestor

Genes annotated directly (1):
- grk3 (G protein-coupled receptor kinase 3): involved in, IBA

Further genes annotated to more specific terms (4):
arr3 arrb1 arrb2 sag
